# GO0043570 maintenance of dna repeat elements

Organism: Mus musculus
Source: miEAA, miRWalk GO mature

microRNAs (3):
mmu-miR-210-3p, mmu-miR-124-3p, mmu-miR-362-5p
